PMC3082833__F1
Homo sapiens, Harmonizome dataset PFOCR Pathway Figure Associations 2023

During innate immune activation via LPS-LPB-TLR4, a number of factors of the coagulation pathway are activated, creating the cooperative immuno-coagulative response (Pathway Figure Optical Character Recognition, )

Study: PMC3082833
Link: https://pfocr.wikipathways.org/figures/PMC3082833__F1.html
Set type: pathway

Genes (13):
- TAB2 (TGF-beta activated kinase 1 (MAP3K7) binding protein 2)
- SKP2 (S-phase kinase associated protein 2)
- MYD88 (MYD88 innate immune signal transduction adaptor)
- TRAF6 (TNF receptor associated factor 6)
- RELB (RELB proto-oncogene, NF-kB subunit)
- TAB1 (TGF-beta activated kinase 1 (MAP3K7) binding protein 1)
- TAB3 (TGF-beta activated kinase 1 (MAP3K7) binding protein 3)
- MKKS (MKKS centrosomal shuttling protein)
- TLR4 (toll like receptor 4)
- CD14 (CD14 molecule)
- TF (transferrin)
- APC (APC regulator of Wnt signaling pathway)
- IRAK4 (interleukin 1 receptor associated kinase 4)
